Organism: Homo sapiens
Source: RegNetwork

Targets (8):
- BCL2 (BCL2 apoptosis regulator)
- CD34 (CD34 molecule)
- CLN5 (CLN5 lysosomal BMP synthase)
- CREBBP (CREB binding lysine acetyltransferase)
- DHRS2 (dehydrogenase/reductase 2)
- MTSS1 (MTSS I-BAR domain containing 1)
- NUCLEOLIN (nucleolin multifunctional protein)
- TSC22D3 (TSC22 domain family member 3)

Regulator: MYBL1 (MYB proto-oncogene like 1)
